# positive regulation of myofibroblast contraction

Organism: Rattus norvegicus
Source: Gene Ontology annotations
Aspect: biological process
Evidence codes: IDA direct assay; IMP mutant phenotype

Any process that activates or increases the frequency, rate or extent of myofibroblast contraction.

Genes annotated directly (2):
- Ptger3 (prostaglandin E receptor 3): involved in, IMP PMID:19239477
- Zeb2 (zinc finger E-box binding homeobox 2): involved in, IDA PMID:30336567

Identifier: GO:1904330
Synonyms: positive regulation of MF contraction; positive regulation of MFB contraction; up regulation of MF contraction; up regulation of MFB contraction; up regulation of myofibroblast contraction; up-regulation of MF contraction
Parent terms: is a positive regulation of actin filament-based movement; is a regulation of myofibroblast contraction
Regulates: positively regulates myofibroblast contraction
